Compound: PD014275
Species: Homo sapiens
Database: Probes & Drugs

Targets (5):
- CHRM1 (cholinergic receptor muscarinic 1): biochemical pActivity 8.96
- CHRM2 (cholinergic receptor muscarinic 2): biochemical pActivity 8.96
- CHRM4 (cholinergic receptor muscarinic 4): biochemical pActivity 8.96
- CHRM5 (cholinergic receptor muscarinic 5): biochemical pActivity 8.96
- CHRM3 (cholinergic receptor muscarinic 3): biochemical pActivity 8.96
